# 4-alpha-glucanotransferase activity

Organism: Escherichia coli K-12
Source: Gene Ontology annotations
Aspect: molecular function
Evidence codes: IBA biological aspect of ancestor; IDA direct assay; IEA electronic annotation; IMP mutant phenotype

Catalysis of the transfer of a segment of a (1->4)-alpha-D-glucan to a new 4-position in an acceptor, which may be glucose or (1->4)-alpha-D-glucan.

Genes annotated directly (1):
- malQ (4-alpha-glucanotransferase): enables, IDA PMID:13844669; IMP PMID:4902812; IDA PMID:791642; IEA; 1 more

Identifier: GO:0004134
Parent terms: is a hexosyltransferase activity
